GO term: N-acetylgalactosamine 4-sulfate 6-O-sulfotransferase activity
Species: Gallus gallus
Database: Gene Ontology annotations
Description: Catalysis of the reactions: n 3'-phosphoadenylyl sulfate + chondroitin 4'-sulfate = n adenosine 3',5'-bisphosphate + chondroitin 4',6'-bissulfate + n H+, and n 3'-phosphoadenylyl sulfate + dermatan 4'-sulfate = n adenosine 3',5'-bisphosphate + dermatan 4',6'-bissulfate + n H+.
Identifier: GO:0050659
Parent terms: is a sulfotransferase activity
Aspect: molecular function
Evidence codes: IBA biological aspect of ancestor; IEA electronic annotation

Genes annotated directly (1):
- CHST15 (carbohydrate sulfotransferase 15): enables, IBA; IEA
